# hypogonadotropic hypogonadism 13 with or without anosmia

Organism: Homo sapiens
Source: GenCC gene-disease validity submissions

Genes (1):
- KISS1 (KiSS-1 metastasis suppressor): limited (autosomal recessive, Ambry Genetics); limited (autosomal recessive, Labcorp Genetics (formerly Invitae)) PMID:17595229 PMID:22335740; moderate (autosomal recessive, PanelApp Australia) PMID:17563351 PMID:22335740

Identifier: MONDO:0013915
